# septin ring assembly

Organism: Schizosaccharomyces pombe
Source: Gene Ontology annotations
Aspect: biological process
Evidence codes: IEA electronic annotation; IMP mutant phenotype

The aggregation, arrangement and bonding together of septins and associated proteins to form an organized structure resembling a ring at the cell cortex.

Genes annotated directly (2):
- spn2 (septin spn2): involved in, IMP PMID:15385632; IEA
- spn3 (mitotic septin Spn3): involved in, IMP PMID:15385632

Identifier: GO:0000921
Parent terms: is a septin ring organization; is a protein-containing complex assembly; is a membraneless organelle assembly
